Gene list: hormone activity
Species: Homo sapiens
Database: Harmonizome dataset GO Molecular Function Annotations 2025
Description: The action characteristic of a hormone, any substance formed in very small amounts in one specialized organ or group of cells and carried (sometimes in the bloodstream) to another organ or group of cells in the same organism, upon which it has a specific regulatory action. The term was originally applied to agents with a stimulatory physiological action in vertebrate animals (as opposed to a chalone, which has a depressant action). Usage is now extended to regulatory compounds in lower animals and plants, and to synthetic substances having comparable effects; all bind receptors and trigger some biological process. (Gene Ontology, GO_0005179)
Link: http://amigo.geneontology.org/amigo/term/GO:0005179
Set type: molecular function
Association: gene-molecular function associations from curated gene annotations
Measurement: association by literature curation

Genes (89):
ADCYAP1, ADIPOQ, ADM, ADM2, AGRP, AGXT, AMH, APELA, APLN, BGLAP, BMP10, C1QTNF12, CALCA, CALCB, CCL25, CCN3, CGB1, CGB2, CHGA, CHGB, CHLSN, CORT, CPAMD8, CRH, CSH1,
CSH2, CSHL1, ECRG4, EDN1, EDN2, EDN3, EPX, ERFE, FBN1, FBN2, FSHB, GALP, GAST, GCG, GDF15, GH1, GH2, GHRH, GHRL, GNRH1, GNRH2, GPNMB, GUCA2A, HAMP, HCRT,
IAPP, IGF1, INHA, INHBA, INHBB, INS, INSL6, KNG1, LEP, METRN, METRNL, NLRP3, NPFF, NPPA, NPPB, NPPC, NPY, OXT, PARD3, PENK, PNOC, POMC, PPY, PRL, PRLH,
PTHLH, PTRH2, PYY, QRFP, REG3A, RIPK2, SCT, SPX, SST, TOR2A, TRH, UCMA, UCN, VGF
